TAF1 ECC-1 hg19
Homo sapiens, Enrichr library ENCODE TF ChIP-seq 2015

Set type: target genes near binding peaks of a transcription factor in ChIP experiments
Resource: http://genome.ucsc.edu/ENCODE/downloads.html

Genes (1346):
AAGAB, AAR2, AARS1, ABCA5, ABCC5, ABCF3, ABHD13, ABT1, ACAD10, ACAD8, ACAD9, ACOT8, ACOT9, ACOX3, ACSL3, ADAM22, ADHFE1, ADIPOR2, ADISSP, AFF4, AFG3L2, AFTPH, AIMP2, AK9, AKAP10,
AKAP13, AKIRIN1, ALDH1B1, ALG10B, ALG2, ALG3, ALG8, ALKBH1, ALKBH4, AMACR, ANAPC1, ANAPC11, ANAPC13, ANAPC4, ANKFY1, ANKRD13C, ANKRD16, ANKRD39, ANXA4, ANXA5, AP1B1, AP1M1, AP3B1, AP3M1, AP5S1,
APBB3, APIP, APLP2, APMAP, AQR, AREL1, ARFGEF1, ARFGEF2, ARFIP2, ARHGAP17, ARHGEF18, ARHGEF39, ARL1, ARL14EP, ARL2, ARL2-SNX15, ARL4D, ARMC1, ARMC7, ARPC1A, ASAH2B, ASB1, ASB3, ASH2L, ATAD1,
ATG101, ATG14, ATG2A, ATG4D, ATG7, ATIC, ATM, ATP13A1, ATP5F1C, ATP5F1E, ATP5MC1, ATP5MC3, ATP5MK, ATP6AP1, ATP6V0D1, ATP6V1C1, ATP6V1D, ATP6V1G1, ATR, ATRN, AVL9, B3GNT9, B4GALT7, B9D1, BACC1,
BBS1, BBS4, BCAS2, BCAT2, BCL2L13, BDNF-AS, BET1, BIRC2, BLCAP, BMS1P4, BOLA3, BPGM, BRD8, BRD9, BRK1, BSDC1, BTBD10, BTF3, C11orf58, C11orf65, C12orf43, C12orf60, C16orf46, C16orf95, C1D,
C1orf52, C1orf74, C3orf38, C5orf22, C5orf63, C6orf52, C7orf25, CAB39, CAGE1, CALU, CAMLG, CARS1, CASC3, CBLB, CBR1, CCDC117, CCDC134, CCDC34, CCDC43, CCDC57, CCDC77, CCDC8, CCS, CCT3, CCT5,
CCT6A, CCT6A3P, CDC123, CDC37, CDC37L1, CDC50A, CDC6, CDCA5, CDH1, CDK12, CDK5RAP1, CDK5RAP2, CDS2, CEBPD, CEBPZ, CENATAC, CENPC, CENPH, CENPL, CEP20, CEP290, CEP350, CEP43, CEP72, CEP78,
CEP83, CERS5, CETN3, CFAP20, CFAP410, CHAC2, CHAMP1, CHCHD1, CHCHD5, CHD9, CHERP, CHIC2, CHMP4C, CHPF2, CIAO2B, CIAO3, CIRSR, CKLF, CKLF-CMTM1, CLCN3, CLCN7, CLNS1A, CLTC, CLUHP3, CMC1,
CNBP, CNNM2, CNOT11, CNOT6, COA1, COA3, COA4, COA7, COG8, COMMD1, COMMD3, COMMD3-BMI1, COMMD4, COMMD6, COMMD9, COMT, COPB1, COPS2, COPS4, COPS6, COPS7B, COPS9, CORO1C, COX11, COX4I1,
COX6A1, CPAP, CPD, CPEB2, CPOX, CPSF2, CPSF4, CREBL2, CRISPLD2, CRLS1, CROT, CSKMT, CSNK1A1, CSNK1G3, CSTF3, CTDSPL2, CTNS, CTR9, CTSC, CTU2, CWC15, CWF19L1, CYB5A, CYB5B, CYCS,
DAAM1, DARS2, DBNL, DCAF15, DCAF6, DCAF7, DCLRE1C, DCP1A, DCPH1, DCTN5, DCTN6, DCUN1D5, DDB1, DDIAS, DDOST, DDX10, DDX19A, DDX39A, DDX46, DDX54, DDX59, DECR2, DEF8, DELE1, DENND10,
DENND10P1, DENND2C, DENR, DEPDC1B, DEPDC5, DGCR6, DGCR6L, DHODH, DHTKD1, DHX35, DHX37, DIMT1, DIS3L2, DISP1, DMRTA2, DNAJA2, DNAJA3, DNAJC30, DNTTIP2, DOT1L, DPH1, DRAM2, DRC4, DRG1, DSCC1,
DSN1, DSTYK, DTL, DTWD1, DTYMK, DUS4L, DUSP11, DYNC2I2, DZIP3, EAF1, EAF2, ECD, ECI1, EDC4, EDF1, EDRF1, EEA1, EEF1A1, EEF1AKMT2, EEF1B2, EFCAB14, EFCAB7, EHD1, EIF2AK1, EIF2AK4,
EIF2S2, EIF3D, EIF3E, EIF3K, EIF4E2, EIF4EBP2, EIF4G3, EIF5A2, EIF6, ELP4, EMC2, EMC3, EMC4, ENDOG, ENGASE, ENY2, EOGT, EPB41L5, EPHA2, EPN1, ERCC3, ERCC4, ERCC6L, ERCC8, ERICH1,
ERO1B, ERRFI1, ESYT2, EXO5, EXOC3-AS1, EXOSC1, EXOSC3, EXOSC4, EXOSC6, EXOSC7, EXOSC9, F11R, FAF1, FAHD1, FAM110A, FAM13B, FAM149B1, FAM162A, FAM234B, FAM32A, FAM43A, FAM86C1P, FAM86EP, FAM86FP, FAN1,
FANCM, FASTKD3, FASTKD4, FASTKD5, FBF1, FBN2, FBXL3, FBXL9P, FBXO24, FBXO30, FBXW2, FBXW8, FEM1B, FH, FIBP, FIG4, FKBP15, FKBP1B, FKBP4, FKTN, FLJ37035, FLJ40852, FOS, FOXM1, FRA10AC1,
FREM2, FRG1, FSCN1, FUNDC1, GADD45B, GAK, GAPVD1, GAR1, GATB, GATC, GATD3, GBA1, GDAP2, GEMIN2, GEMIN7, GEMIN8, GEN1, GET1, GET3, GFM1, GFUS, GGCX, GIN1, GINS1, GLI4,
GLMN, GLOD4, GMPS, GNA13, GNB2, GNL3, GNPDA1, GNPTG, GOLGA1, GOLGA7, GOLPH3, GOLT1B, GOSR2, GPAM, GPATCH2L, GPBP1, GPC6, GPKOW, GPN3, GPSM2, GRHL2, GRHPR, GSTCD, GSTT1, GSTZ1,
GTF2F2, GTF2H5, GTPBP4, GUF1, GUSBP1, GXYLT1, H2AC7, H3-3A, H3C4, H3P6, H4C5, HAGH, HAP1, HASPIN, HAX1, HCFC2, HDHD2, HEATR5B, HELLS, HIF1AN, HIGD2B, HNRNPA1L2, HNRNPLL, HOXD8, HSF2BP,
HSPA2, HSPA4L, HSPA9, HTT, IARS1, IBTK, IDH3B, IDH3G, IDI1, IDNK, IFNAR1, IFNGR1, IFT122, IFT22, IFT70A, IL4I1, IMPDH2, ING4, INIP, INKA2, INPP5K, INTS1, INTS12, INTS5, IPO11,
IPO13, IRAG1-AS1, IRAK4, IREB2, IRF1, IRF6, ISOC1, IST1, ITGAV, ITGB1BP1, ITGB4, ITPR1, JMJD4, JPX, KBTBD4, KBTBD6, KBTBD7, KCTD5, KDELR2, KDM2A, KIAA0319L, KIAA0753, KIAA1586, KICS2, KIF18A,
KIF18B, KIF22, KIF23, KIF4A, KLF5, KLF6, KLHDC4, KLHL8, KMT5A, KPNA4, KPNA5, KRR1, L3HYPDH, LAD1, LARS2, LAS1L, LBH, LEPROTL1, LETMD1, LGMN, LIG1, LIG4, LIMA1, LINC00235, LINC01547,
LLPH, LMLN, LNPEP, LOC100131564, LOC100287015, LOC100288069, LOC100288846, LOC100289341, LOC100306951, LOC100505648, LOC100505687, LOC100505826, LOC100506233, LOC100506428, LOC100506844, LOC100506866, LOC100507250, LOC100507266, LOC100507589, LOC100616668, LOC144486, LOC147804, LOC150381, LOC150776, LOC375190,
LOC387723, LOC400752, LOC401397, LOC401588, LOC440288, LOC641298, LOC643770, LOC645513, LOC647979, LRRC40, LRWD1, LSM10, LSM4, LTBR, LUC7L3, MAGOHB, MALSU1, MAML1, MANBA, MANSC1, MAP1LC3B, MAP3K13, MAPK1, MARCKSL1, MARF1,
MARK3, MARS2, MAST4, MBTPS1, MCAT, MCM2, MCM5, MCM8, MCPH1, MCTS2, MDM4, MDN1, MEAF6, MED10, MED18, MED23, MED28, MED4, MED8, MEGF8, METTL14, METTL15, METTL18, METTL25, METTL2A,
METTL2B, METTL6, MFN1, MGC72080, MIPOL1, MIR1181, MIR3175, MIR4453HG, MIR4707, MIR564, MIS18A, MIX23, MKNK1, MLH1, MMAA, MOCS2, MON1B, MORN1, MPI, MPLKIP, MRM2, MRM3, MRPL10, MRPL11, MRPL15,
MRPL17, MRPL24, MRPL30, MRPL32, MRPL36, MRPL37, MRPL39, MRPL50, MRPL52, MRPS14, MRPS15, MRPS18A, MRPS24, MRPS25, MRPS31, MRPS33, MRTO4, MSH2, MSRB1, MTERF1, MTF2, MTFR2, MTHFSD, MTIF3, MTNAP1,
MTRR, MYBBP1A, MYH14, MYL9, MYLIP, NAA20, NAA38, NABP1, NAMPT, NANS, NAPB, NARS1, NAT10, NCAPG, NCOR1, NDUFA1, NDUFA13, NDUFA3, NDUFA5, NDUFA7, NDUFAB1, NDUFAF1, NDUFAF5, NDUFAF8, NDUFB10,
NDUFB5, NDUFB6, NDUFS3, NDUFS6, NDUFV2, NDUFV3, NECAP1, NEDD4, NEK4, NEK9, NEU3, NFATC2IP, NFATC3, NGRN, NHLRC2, NISCH, NMD3, NME1, NOAZFP, NOB1, NOC4L, NOL10, NOL11, NOL6, NOL8,
NOP10, NOP53, NOSIP, NR1H2, NRDC, NRF1, NSL1, NSMCE1, NSMCE2, NSMCE3, NSUN3, NSUN6, NTAQ1, NUCLEOLIN, NUDT1, NUDT22, NUF2, NUMB, NUP107, NUP133, NUP85, NUP93, NUSAP1, OAZ1, OAZ2,
OCRL, OFD1, OIP5, ORC3, ORC5, PABIR1, PACRGL, PAICS, PALB2, PAN2, PANX1, PAPSS1, PARK7, PARPBP, PAXBP1, PBRM1, PCCA, PCIF1, PDCD5, PDHA1, PDIA3, PDIA4, PDSS2, PEPD, PEX12,
PEX3, PEX39, PEX7, PFDN1, PFKFB2, PGAP2, PGAP3, PGD, PGRMC1, PGS1, PHKG2, PHLDA1, PIGT, PIGX, PITHD1, PLAGL2, PLEKHM3, PLK1, PLOD1, PMPCB, PMS2P3, POGLUT1, POLA2, POLDIP2, POLDIP3,
POLE, POLG2, POLR1C, POLR1E, POLR1F, POLR1H, POLR2A, POLR2C, POLR2K, POLR3C, POLR3K, POMT2, POP1, POP4, POP5, POR, PPFIBP1, PPHLN1, PPIB, PPID, PPM1G, PPM1H, PPP1R2, PPP1R21, PPP2CB,
PPP2R1B, PPP2R2A, PPP2R3C, PPP4R2, PPP6R3, PPWD1, PRCC, PRDM15, PRDX4, PRKACB, PRMT2, PRMT3, PRMT9, PRORSD1P, PROSER1, PRPF18, PRR15, PRRC2C, PSAP, PSMA3, PSMC1, PSMC3IP, PSMD1, PSMD2, PSMD4,
PSMD6, PSMD7, PSME3, PSMG1, PTAR1, PTGR2, PTPN13, PTPN23, PTRH2, PTRHD1, PWP1, QARS, RAB17, RAB20, RAB24, RAB33B, RAB9A, RABEPK, RABGGTB, RABL3, RACK1, RAD51, RAD51C, RAN, RANBP2,
RANBP6, RARS2, RBBP9, RBM34, RBM4, RBM8A, RBMX2, RELT, REPS1, RFC2, RFC3, RFT1, RGL2, RGS2, RHNO1, RHOA, RHOB, RHOT2, RHOV, RIOX1, RMDN3, RNASEK, RNASEK-C17orf49, RNASET2, RNF11,
RNF113A, RNF114, RNF141, RNF149, RNF166, RNF169, RNF207, RNF25, RNF26, RNGTT, RNPC3, RNPS1, RPAP2, RPE, RPF2, RPL10, RPL12, RPL19, RPL23A, RPL30, RPL34, RPL35, RPL39, RPL9, RPP25L,
RPP30, RPP38-DT, RPRD1B, RPS16, RPS20, RPS23, RPS6KB1, RPS6KB2, RPS8, RPS9, RPUSD2, RPUSD3, RRN3, RRP1, RRP7A, RRP8, RSL1D1, RSRP1, RTF1, RTL8C, RTRAF, RUVBL1, RWDD3, S100A13, SACK1B,
SACK1D, SAMD8, SAMHD1, SAMM50, SAP18, SAP30BP, SAP30L-AS1, SART1, SASS6, SAT2, SAXO6, SBNO2, SCAF4, SCAND2P, SCAND3, SCFD1, SCO1, SCRN3, SCYL3, SDAD1, SDCBP, SDHAF1, SEC22A, SEC22B, SEC23A,
SECISBP2L, SELENOI, SELENOK, SELENOO, SELENOW, SEMA3A, SEMA4F, SENP2, SERINC1, SF3B1, SF3B3, SFMBT1, SFXN2, SGO1, SHC1, SHMT1, SIGMAR1, SIRT6, SKA3, SKAP2, SKIC3, SKIC8, SKP2, SLC19A2, SLC20A1,
SLC22A5, SLC25A16, SLC25A17, SLC25A19, SLC25A37, SLC25A4, SLC26A2, SLC30A6, SLC33A1, SLC35B3, SLC38A10, SLC38A6, SLC67A2, SLC7A6OS, SLIRP, SLX4, SMAD5, SMC5, SMG9, SMIM15, SMIM26, SMIM8, SMUG1, SNAPC3, SNF8,
SNHG7, SNHG8, SNRNP48, SNRPA, SNRPA1, SNRPB2, SNX14, SNX19, SNX29, SNX4, SNX5, SOCS4, SOX17, SP2, SPAST, SPATA4, SPC24, SPC25, SPCS2, SPHK2, SPIN2B, SPIN3, SPRTN, SPTLC1, SPTY2D1,
SQOR, SRF, SRP68, SRPRA, SRSF11, SRSF6, SS18L2, STAG2, STARD5, STAT1, STAT2, STK11IP, STK16, STK26, STK36, STK4, STMP1, STOML2, STRADB, STRIP2, STX16, STX16-NPEPL1, STXBP4, SUCLA2, SUCLG1,
SUGT1P3, SURF6, SUV39H1, SUV39H2, SWT1, SYAP1, SYNJ1, SYNRG, SZT2, TACO1, TAF10, TAF11, TAF12, TAF1A, TAF1B, TAF2, TAFAZZIN, TANGO6, TAOK2, TAOK3, TASP1, TATDN3, TBC1D13, TBC1D23, TCAIM,
TCEA1, TCF25, TCOF1, TCTN1, TCTN2, TDP2, TENT5C, TEP1, TERF2, TFIP11, TGS1, THADA, THAP2, THOC1, THOC2, THOP1, THRAP3, THSD1P1, TIGAR, TIMM10B, TIMM17A, TIMM8B, TIMM9, TIPARP, TIPIN,
TIPRL, TIRAP, TJAP1, TKFC, TLNRD1, TMED7, TMED7-TICAM2, TMEM106B, TMEM117, TMEM128, TMEM147, TMEM14A, TMEM18, TMEM230, TMEM259, TMEM260, TMEM267, TMEM35B, TMEM39A, TMEM63A, TMEM97, TMX3, TNFAIP8, TNKS2, TNPO1,
TOMM22, TOP3B, TOR1AIP2, TOR1B, TPRKB, TPST1, TPT1, TRAFD1, TRAPPC13, TRAPPC3, TRIAP1, TRIM11, TRIM44, TRIP13, TRIP4, TRMT1, TRMT10B, TRMT10C, TRMT2A, TRMT44, TRNAU1AP, TRNT1, TRPM4, TRPT1, TSEN2,
TSLIG3A, TSN, TSPYL2, TSR2, TSR3, TTC21B, TTC28-AS1, TTC38, TTF1, TTPAL, TUBA1C, TUBGCP2, TUBGCP6, TYW1B, TYW2, TYW3, U2SURP, UBA3, UBA52, UBA6, UBALD1, UBAP1, UBB, UBE2A, UBE2C,
UBE2H, UBE2T, UBE4A, UBL7, UBOX5, UBQLN2, UBR1, UBXN1, UBXN8, UCHL3, UEVLD, UFL1, UGDH, ULBP3, ULK4, UNC45A, UPF1, UQCRFS1, UQCRQ, URB1-DT, USP15, USP20, USP36, USP45, USP6NL,
USP8, UTP14A, UTP18, UTP20, VASN, VCPKMT, VMA21, VMP1, VPS11, VPS4B, VPS53, VPS72, VRK1, VTA1, WASF1, WASHC5, WBP11, WDCP, WDFY1, WDPCP, WDR31, WDR33, WDR73, WFS1, WWTR1-AS1,
XPC, XPO5, XRCC5, XRRA1, XTBD1, YAE1, YKT6, YLPM1, YTHDF3, YWHAB, YWHAG, ZBED11, ZBTB17, ZBTB26, ZC2HC1A, ZC3H13, ZC3H3, ZC3HC1, ZCCHC9, ZCRB1, ZFP2, ZFP3, ZFP62, ZFPL1, ZFYVE27,
ZKSCAN1, ZKSCAN3, ZKSCAN8, ZMAT3, ZNF101, ZNF14, ZNF142, ZNF143, ZNF17, ZNF174, ZNF180, ZNF202, ZNF205, ZNF211, ZNF213, ZNF227, ZNF23, ZNF251, ZNF264, ZNF266, ZNF281, ZNF3, ZNF317, ZNF324, ZNF326,
ZNF337, ZNF35, ZNF397, ZNF398, ZNF408, ZNF431, ZNF433, ZNF440, ZNF451, ZNF485, ZNF500, ZNF512, ZNF526, ZNF562, ZNF572, ZNF573, ZNF576, ZNF593, ZNF594, ZNF614, ZNF620, ZNF621, ZNF674, ZNF696, ZNF74,
ZNF740, ZNF761, ZNF77, ZNF773, ZNF778, ZNF780A, ZNF784, ZNF785, ZNF816, ZNF816-ZNF321P, ZNF837, ZNF845, ZNF91, ZNF92, ZNHIT6, ZRANB3, ZRSR2, ZSCAN21, ZSCAN30, ZSWIM1, ZWILCH
